Gene list: ppard
Organism: Homo sapiens
Source: Harmonizome dataset GeneRIF Biological Term Annotations
Set type: biological term
Association: gene-biological term associations from literature-supported statements describing functions of genes
Measurement: association by literature curation
peroxisome proliferator-activated receptor delta. This gene encodes a member of the peroxisome proliferator-activated receptor (PPAR) family. PPARs are nuclear hormone receptors that bind peroxisome proliferators and control the size and number of peroxisomes produced by cells. PPARs mediate a variety of biological processes, and may be involved in the development of several chronic diseases, including diabetes, obesity, atherosclerosis, and cancer. This protein is a potent inhibitor of ligand-induced transcription activity of PPAR alpha and PPAR gamma. It may function as an integrator of transcription repression and nuclear receptor signaling. The expression of this gene is found to be elevated in colorectal cancer cells. The elevated expression can be repressed by adenomatosis polyposis coli (APC), a tumor suppressor protein related to APC/beta-catenin signaling pathway. Knockout studies in mice suggested the role of this protein in myelination of the corpus callosum, lipid metabolism, and epidermal cell proliferation. Alternate splicing results in multiple transcript variants. [provided by RefSeq, Jan 2010] (NCBI Entrez Gene Database, 5467)

Genes (14):
CYBA CAPN5 PPARD PPARG ACTN3 BMAL1 CRY2 PPARGC1A PER3 ABCA1 ADIPOQ NR1H3 ACE PPARA
